# SPIN4

Organism: Homo sapiens
Source: miEAA, miRTarBase mature

microRNAs (54):
hsa-miR-1233-3p, hsa-miR-1238-5p, hsa-miR-126-5p, hsa-miR-1271-5p, hsa-miR-129-5p, hsa-miR-138-2-3p, hsa-miR-183-5p, hsa-miR-1909-5p, hsa-miR-192-5p, hsa-miR-224-3p, hsa-miR-24-3p, hsa-miR-29c-3p, hsa-miR-3163, hsa-miR-33a-5p, hsa-miR-33b-5p, hsa-miR-340-5p, hsa-miR-3680-3p, hsa-miR-380-5p, hsa-miR-4282, hsa-miR-4432, hsa-miR-4436b-5p, hsa-miR-4477a, hsa-miR-450b-5p, hsa-miR-4639-5p, hsa-miR-4658,
hsa-miR-4684-3p, hsa-miR-4687-5p, hsa-miR-4758-5p, hsa-miR-4761-5p, hsa-miR-4795-3p, hsa-miR-507, hsa-miR-5092, hsa-miR-518a-5p, hsa-miR-522-3p, hsa-miR-526b-5p, hsa-miR-527, hsa-miR-532-5p, hsa-miR-548ag, hsa-miR-548ai, hsa-miR-548aw, hsa-miR-548ba, hsa-miR-557, hsa-miR-563, hsa-miR-570-5p, hsa-miR-583, hsa-miR-651-3p, hsa-miR-656-3p, hsa-miR-656-5p, hsa-miR-6790-5p, hsa-miR-758-5p,
hsa-miR-7844-5p, hsa-miR-889-3p, hsa-miR-95-5p, hsa-miR-96-5p
